Organism: Aspergillus nidulans FGSC A4
Source: Gene Ontology annotations
Aspect: molecular function
Evidence codes: IBA biological aspect of ancestor

Genes annotated directly (1):
- yphA (tyrosine phosphatase family protein): enables, IBA

GO term: inositol diphosphate tetrakisphosphate diphosphatase activity
Catalysis of the reaction: diphospho-1D-myo-inositol tetrakisphosphate + H2O = 1D-myo-inositol pentakisphosphate + phosphate.
Identifier: GO:0052840
Parent terms: is a diphosphoinositol-polyphosphate diphosphatase activity
